# Hepacivirus C NS5A protein

Organism: Homo sapiens
Source: Enrichr library Virus-Host PPI P-HIPSTer 2020
Set type: human proteins that interact, or are predicted to interact, with a virus or viral protein
Resource: http://phipster.org/

Genes (25):
- ATM (ATM serine/threonine kinase)
- B2M (beta-2-microglobulin)
- BAG3 (BAG cochaperone 3)
- BRCA1 (BRCA1 DNA repair associated)
- CDK2 (cyclin dependent kinase 2)
- CSNK2A1 (casein kinase 2 alpha 1)
- CTNNB1 (catenin beta 1)
- EGFR (epidermal growth factor receptor)
- FN1 (fibronectin 1)
- GRB2 (growth factor receptor bound protein 2)
- ITGA4 (integrin subunit alpha 4)
- MAVS (mitochondrial antiviral signaling protein)
- PHKG2 (phosphorylase kinase catalytic subunit gamma 2)
- PXN (paxillin)
- SFN (stratifin)
- SRC (SRC proto-oncogene, non-receptor tyrosine kinase)
- STAT1 (signal transducer and activator of transcription 1)
- STAT3 (signal transducer and activator of transcription 3)
- TICAM1 (TIR domain containing adaptor molecule 1)
- YWHAB (tyrosine 3-monooxygenase/tryptophan 5-monooxygenase activation protein beta)
- YWHAE (tyrosine 3-monooxygenase/tryptophan 5-monooxygenase activation protein epsilon)
- YWHAG (tyrosine 3-monooxygenase/tryptophan 5-monooxygenase activation protein gamma)
- YWHAH (tyrosine 3-monooxygenase/tryptophan 5-monooxygenase activation protein eta)
- YWHAQ (tyrosine 3-monooxygenase/tryptophan 5-monooxygenase activation protein theta)
- YWHAZ (tyrosine 3-monooxygenase/tryptophan 5-monooxygenase activation protein zeta)
